# primary ciliary dyskinesia 41

Organism: Xenopus tropicalis
Source: Alliance of Genome Resources disease annotations
Evidence codes: IEA electronic annotation

A primary ciliary dyskinesia characterized by hyperkinetic ciliary beat patterns, defects in ciliary orientation, chronic sinusitis, otitis media, and bronchiectasis that has material basis in homozygous or compound heterozygous mutation in the GAS2L2 gene on chromosome 17q12.

Associated genes (1):
- gas2l2 (growth arrest specific 2 like 2): implicated via orthology, IEA based on GAS2L2 (Hsa), Gas2l2 (Mmu)

Identifier: DOID:0111858
Synonyms: CILD41; GAS2L2-RELATED CONDITION
Parent terms: is a autosomal recessive disease; is a primary ciliary dyskinesia
